GO term: smooth muscle cell chemotaxis
Species: Macaca mulatta
Database: Gene Ontology annotations
Description: The directed movement of a smooth muscle cell in response to an external stimulus.
Identifier: GO:0071670
Parent terms: is a smooth muscle cell migration; is a cell chemotaxis
Aspect: biological process
Evidence codes: IEA electronic annotation

Genes annotated directly (2):
- PDGFRB (platelet derived growth factor receptor beta): involved in, IEA
- PARVA (parvin alpha): involved in, IEA
